Organism: Homo sapiens
Source: Harmonizome dataset HMDB Metabolites of Enzymes
Set type: metabolite
Association: protein-metabolite associations by manual literature curation
Measurement: association by literature curation

Genes (77):
PLSCR4, ABCB4, PLCD3, PCYT1A, BDH1, PLA2G1B, PLA2G2F, LPCAT2, ATP10D, ATP10B, ATP10A, LPCAT3, SGMS2, ATP8B1, PLB1, MOGAT2, ARFGAP1, PLD3, ATP8A1, PITPNM3, PLA2G6, CHPT1, CHKA, PLSCR1, PLD2,
LCAT, ATP9A, LRAT, ATP8A2, PLA2G4A, LPCAT1, CEPT1, PLA2G12B, PITPNM1, PITPNA, ATP8B2, PLD6, CLC, PLA2G2E, ATP11B, PLSCR3, PITPNM2, PLA2G4B, ATP11C, LYPLA1, PEMT, SGMS1, PLA2G2C, PLSCR5, APOA5,
PLA2G4F, PLD4, PITPNB, PLA2G15, PLSCR2, PLA2G3, PNPLA6, PEBP1, ATP8B4, PLA2G10, LYPLA2, ATP8B3, PEBP4, PLA2G4D, PLA2G2A, PCYT1B, ATP11A, PLA2G4E, PLA2G4C, PLA2G12A, SCGB1A1, PTDSS1, PLTP, PLA2G5, PLA2G2D,
PCTP, PLD1

Set: PC(16:1(9Z)/18:3(6Z,9Z,12Z))
Link: http://www.hmdb.ca/metabolites/HMDB08007
